5'-3' RNA polymerase activity (GO:0034062)
Drosophila melanogaster, FlyEnrichr library GO Molecular Function 2018

Set type: genes annotated to a Gene Ontology molecular function

Genes (23):
- Polr2C (RNA polymerase II subunit C)
- Polr3K (RNA polymerase III subunit K)
- Polr1A (RNA polymerase I subunit A)
- Polr1B (RNA polymerase I subunit B)
- Polr2I (RNA polymerase II subunit I)
- Polr3A (RNA polymerase III subunit A)
- Polr1C (RNA polymerase I and III subunit C)
- Polr2J (RNA polymerase II subunit J)
- Coq2 (Coenzyme Q biosynthesis protein 2)
- Polr2K (RNA polymerase II, I and III subunit K)
- Polr2L (RNA polymerase II, I and III subunit L)
- Polr2B (RNA polymerase II subunit B)
- Polr2A (RNA polymerase II subunit A)
- Polr1H (RNA polymerase I subunit H)
- Polr2G (RNA polymerase II subunit G)
- Polr3B (RNA polymerase III subunit B)
- Polr1F (RNA polymerase I subunit F)
- Polr2E (RNA polymerase II, I and III subunit E)
- Polr3F (RNA polymerase III subunit F)
- PolrMT (RNA polymerase mitochondrial)
- Polr1D (RNA polymerase I and III subunit D)
- Polr2F (RNA polymerase II, I and III subunit F)
- Polr2D (RNA polymerase II subunit D)
